WD40-repeat-containing domain
Caenorhabditis elegans, WormEnrichr library InterPro Domains 2019

Set type: genes whose proteins contain a domain or belong to a family

Genes (44):
gad-1, lin-23, unc-37, ufd-3, dyf-2, sel-10, rack-1, wdr-12, smu-1, rae-1, wdr-48, hira-1, wdfy-2, rbbp-5, wdr-20, eif-3.I, bub-3, sel-2, npp-18, unc-78, wdr-5.1, mec-15, wdr-23, wdr-5.2, sorf-2,
gpb-1, atg-16.1, pro-1, wdr-4, wdr-5.3, gpb-2, lis-1, eipr-1, atg-16.2, lin-53, npp-20, prp-19, elp-1, daf-10, copb-2, cor-1, mes-6, rba-1, fzy-1
